# ZNF500 (zinc finger protein 500)

Organism: Homo sapiens
Source: ChEA3 tissue library, lymphatic
Content: genes co-expressed with the factor in samples of this tissue

Co-expressed genes (300):
UNKL, VMAC, TIGD5, PNKP, UBAP1L, ABCC10, MORN1, STKLD1, FAM53B, LINGO3, RHD, TNK2, PEX26, TEKTIP1, WDR73, NDUFB4P6, SBF1, DBNL, DIDO1, SPDYE10, ARHGAP45, BORCS8, CTB-133G6.1, PRRT3, KRR1P1,
PLEKHM1, CIAO3, AKNA, HIP1R, CHRNG, HINFP, ARL10, GAK, TUBGCP6, SZT2, RP11-1415C14.3, ACSF3, ZNF646, MED22, OPA3, ZDHHC24, TMEM86B, ARHGAP27, BTBD6P1, CCDC17, MPV17L, ORAI2, WASH5P, HEMK1, AP000769.1,
PARVG, ARF1P2, LDHAL6A, XKR6, RRP8, TPGS1, PLEKHM1P1, PCSK7, CA6, SLC12A9, HNRNPA1P49, ANKMY1, ALOX12, WDR27, HPS4, INPP5D, SPDYE3, CTC-281F24.3, RP11-262H14.5, RPL41P2, PRMT7, NLRC5, RNF222, PCNX3, RNF44,
DTX2, MAP4K2, PEBP1P3, AC093162.5, MRI1, MAU2, SHISAL2A, GRAPL, PHRF1, CCDC88C, CAPS, OGG1, PPM1K, ZNF276, METTL21A, MCCD1, HTN3, GALNS, RP11-12J10.3, FSCN2, RABEP2, ARID1B, TPMTP2, TRANK1, TMEM78,
BRF1, PRAG1, DOCK8, ARFRP1, COA1, YWHAQP5, TCF25, ZSCAN25, RGPD5, ZNF707, MYLK3, TMC6, LRRC37A4P, CYBC1, SETX, PLLP, GOLGA3, PLEC, FGD2, MYO9B, NEU3, RYKP1, DNAH1, SH2D6, TMC8,
C19orf25, CC2D1B, MYCBP2, POU5F2, RNF103-CHMP3, SMG1P3, AC011816.1, LINC02210, KMT2D, EXOSC6, SPG11, CLK3, ANKRD39, HCG4P11, WDR59, SMG1, GMPPB, ARHGEF1, SRRM2, BTBD2, STAG3L3, DENND3, PRR12, ZNF546, WDR33,
NADSYN1, MED28, ATM, AMDHD2, DDX50P1, BTLA, PRSS53, UNK, PPP6R2, APBA3, RHBDF2, TRIM65, CYB5R5, SECISBP2, KCNA7, OBSCN, SYTL1, PSD4, ZNF740, RP11-444E17.6, CTD-2302E22.5, LINC02898, LENG8, KDM4B, TMEM116,
SLC22A20P, TUBGCP2, MAP3K15, C15orf40, MYO18A, POLR2J3, LPIN1, CAPN10, B3GALT4, PRDX2P3, CARNS1, RP5-1198O20.5, CTBP1, MDM4, UVSSA, NSUN5P1, IQSEC1, DNAH10OS, DNHD1, ZBTB40, L2HGDH, SFI1, RAB5CP1, FRMD8, ARHGEF18,
RP11-10O17.1, LPAR5, ODCP, EME2, CTDP1, MZF1, HAP1, BLOC1S6, WDFY4, SPATA21, VSX1, RPL32P3, RIMBP3, RP11-29H23.6, FLYWCH1, TMCO4, ABHD16B, NUDT18, ATP6V0A2, RP11-307A17.2, ZNF497, CATSPERG, STAG3L2, RP11-823P9.3, STK11,
ICOSLG, ZNF469, NTN3, ZNF419, NBR2, PRRC2B, CCDC142, SMG1P1, DEPDC5, SCO1, CACTIN, GVINP1, RABL2B, CYTH1, ATG16L2, ANKRD61, XXBAC-BPG246D15.9, RP11-315D16.2, IARS2P1, RP1-315G1.1, PIGG, WDR91, VHL, PIAS4, ZNF674,
GPN2, AKT2, ZNF619, TMEM80, RP11-386I23.1, IGHV3-16, OGA, VPS13C, RP11-33O4.2, SYNRG, MICAL3, LRRC18, EFCAB5, RBM15, RREB1, AC009022.1, JADE2, LRRC37A2, TOP3B, AC012358.4, LMBR1L, TBC1D22A, AMER3, PPP5D1P, ZNF865,
ARFGAP2, ISG20, OTUD4P1, TTC7A, THAP7, SETD1A, CIITA, CACNG8, RAX2, REXO1, ZKSCAN3, TNFRSF13C, AD000091.3, LRRC14, AP002381.2, ATP2A3, ASB14, AC087163.2, SOCS1, PRCD, DOT1L, PANK4, CEACAM22P, SMAP2, XKR9
